site of polarized growth (GO:0030427)
Mus musculus, miEAA, GO Annotations indirect mature

microRNAs (8):
mmu-miR-223-3p, mmu-miR-136-5p, mmu-miR-124-3p, mmu-miR-362-5p, mmu-miR-34b-5p, mmu-miR-5133, mmu-miR-5130, mmu-miR-30e-5p
